Compound: SJ000012773
Species: Homo sapiens
Database: DGIdb

Targets (4):
- ATXN2 (ataxin 2): DTC
- EHMT2 (euchromatic histone lysine methyltransferase 2): DTC
- GMNN (geminin DNA replication inhibitor): DTC
- MITF (melanocyte inducing transcription factor): DTC
